cellular response to corticotropin-releasing hormone stimulus
Danio rerio, Gene Ontology annotations

Any process that results in a change in state or activity of a cell (in terms of movement, secretion, enzyme production, gene expression, etc.) as a result of a corticotropin-releasing hormone stimulus. Corticotropin-releasing hormone is a peptide hormone involved in the stress response.

Identifier: GO:0071376
Synonyms: cellular response to corticoliberin stimulus; cellular response to corticotropin-releasing factor stimulus; cellular response to CRF stimulus; cellular response to CRH stimulus
Parent terms: is a response to corticotropin-releasing hormone; is a cellular response to peptide hormone stimulus
Aspect: biological process
Evidence codes: IBA biological aspect of ancestor; IEA electronic annotation

Genes annotated directly (3):
- nr4a3 (nuclear receptor subfamily 4, group A, member 3): involved in, IBA
- crhr1 (corticotropin releasing hormone receptor 1): involved in, IEA
- crhr2 (corticotropin releasing hormone receptor 2): involved in, IEA
